Curated Gene Ontology annotations of one organism
Evidence codes: EXP inferred from experiment; IDA direct assay; ISS sequence or structural similarity

host cell membrane (cellular component, GO:0033644)
- VIII (Capsid protein G8P): located in, ISS
- III (Attachment protein G3P): located in, ISS
- VI (Head virion protein G6P): located in, ISS

host cell plasma membrane (cellular component, GO:0020002)
- IV (Virion export protein): located in, EXP PMID:2407858
- I (Gene 1 protein): located in, ISS

rolling circle single-stranded viral DNA replication (biological process, GO:0039684)
- V (DNA-Binding protein G5P): involved in, IDA PMID:4747632
- II (Replication-associated protein G2P): involved in, IDA PMID:4747632

Organism: Enterobacteria phage f1
